# histone H4K20 trimethyltransferase activity

Organism: Canis lupus familiaris
Source: Gene Ontology annotations
Aspect: molecular function
Evidence codes: IEA electronic annotation

Catalysis of the reaction: L-lysyl(20)-[histone H4] + 3 S-adenosyl-L-methionine = 3 H+ + N(6),N(6),N(6)-trimethyl-L-lysyl(20)-[histone H4] + 3 S-adenosyl-L-homocysteine. This reaction is the addition of three methyl groups to the lysine residue at position 20 of the histone H4 protein, producing histone H4K20me3.

Genes annotated directly (1):
- SMYD5 (SMYD family member 5): enables, IEA

Identifier: GO:0140943
Synonyms: histone H4K20 trimethylase activity; histone H4K20 trimethylation; histone lysine N-trimethyltransferase activity (H4-K20 specific)
Parent terms: is a histone H4K20 methyltransferase activity
